# parvicellular interstitial nucleus of the posterior commissure

Organism: Mus musculus
Source: Enrichr library Allen Brain Atlas
Set type: genes expressed above or below the brain average in a brain structure
Resource: http://www.brain-map.org/

Up-regulated or higher (301):
Abca13, Actn2, Acvrl1, Adamts15, Adamts3, Adh4, Agrn, Agtrap, Agxt2, Ahctf1, Aknad1, Aldh4a1, Aldoc, Amtn, Ankrd23, Ankrd44, Anxa2, Arhgap19, Arl10, Arrdc3, Asl, Ate1, Atxn1, Auh, AW554918,
Axin2, Bdh2, Bnc2, Bpifa3, C11ORF88, C12ORF65, C14ORF166, C17ORF98, C1ORF189, C20ORF96, C21ORF62, C2ORF81, C4ORF46, C8ORF82, C9ORF40, C9ORF9, Cachd1, Ca3, Ccdc60, Cd109, Cd83, Cdc25c, Cdh24, Cdhr4, Cfap52,
Cfap65, Cfh, Chek2, Chrna3, Cib2, Clec1b, Clnk, Clptm1, Clu, Cmklr2, Cnmd, Col11a2, Col15a1, Col16a1, Colec10, Cr1l, Crebzf, CXORF66, Dctn4, Cr2, Dgkq, Dkk2, Dnai3, Dnase1, Dop1a,
Dync2h1, Dync2li1, Ece2, Enkur, Entpd1, Epas1, Etv4, Fads1, Fads2, Fam169a, Fau, Fhad1, Foxf2, Foxi3, Frmd4a, Fxyd3, Fzd6, Galnt7, Gdf5, Ghrh, Glt8d1, Got1l1, Gp1bb, Gpc5, Gpr141,
Gpr179, Gpr35, Gpr55, Gprc5a, Grem2, Grin2d, Grin3a, Ngb, Gys2, Gzmk, H2ac15, Haao, Hdac11, Hipk1, Hp, Htr4, Icmt, Ifitm3, Ift122, Ift81, Il20, Inmt, Iqcg, Iqub, Itm2b,
Kcnk15, KIAA1024L, Kiss1r, Lamp3, Lcn9, Lctl, Lefty2, Lims2, LOC730159, Lpar5, Lrg1, Lrr1, Lrrc34, Mab21l1, Mboat7, Meig1, MGC50722, Mid2, Mrc1, Msx1, Musk, Myo15a, Mzt1, Nadk, Nanog,
Nap1l3, Nbas, Ncr1, Nectin2, Nfkb2, Nhlrc3, Nkain3, Nlrc5, Nos2, Nova1, Nr0b1, Nrg3, Odad2, Opalin, Oplah, Or11h6, Or1j1, Id3, Or2b11, Or6n1, Osr2, Otx2, P2ry6, Padi4, Pamr1,
Pax3, Pax6, Pcdh18, Pcdhgb7, Pde6b, Pde6c, Pdxk, Pfdn5, Phkg1, Pkd2l2, Pkib, Plau, Pou4f1, Ppargc1b, Ppil4, Ppm1n, Ppp1r27, Ppp1r3d, Ppt2, Prdx6, Prodh2, Prr18, Prss45, Psme1, Psmg3,
Qpctl, Rac2, Rarres2, Rassf1, Rbpms2, REG1B, Rfx6, Rfx7, Rhbg, Riiad1, Rpl27, Rpp25, Rsad2, Rsph14, Rwdd3, Samd11, Scgn, Scrt2, Sebox, Serpina10, Serpinf1, Sfn, Slc10a2, Slc13a2, Slc15a4,
Slc1a6, Slc24a1, Slc25a15, Slc25a43, Slc34a3, Slc38a10, Slc5a9, Slc67a1, Slc7a11, SLCO1B3, Snapc2, Snx6, Spag8, Spdef, Spef2, Spin4, Spp2, Sspo, St8sia6, Stk3, Stoml3, Suclg2, Susd2, Taf4b, Tcf7l2,
Tdrd1, Tex11, Tfap2b, Tm4sf1, Tm4sf20, Tmbim1, Tmco1, Tmem107, Tmem239, Tmem59, Tmem89, Tmpo, Tmtc4, Tnfsf8, Tph1, Trim21, Trim55, Trim8, Tsku, Tspan6, Tst, Ttc16, Tuba1a, Tubgcp3, Txnip,
Ubap2, Ubxn2a, Ugdh, Ugt2a2, Ulk4, Ush2a, Vamp4, Vps18, Vrk2, Vwa3a, Wfdc1, Wwtr1, Ywhag, Zbbx, Zbtb2, Zbtb7b, Zfp354b, Zfp467, Zfp521, Zfyve16, Zkscan17, Zmynd10, ZNF226, ZNF23, ZNF606,
ZNF804B

Down-regulated or lower (300):
Tfb1m, Adamts17, Mtmr2, Tmem218, Usp3, Tmprss12, Clip4, Twsg1, Gstm5, Txnl4a, Trim54, Gapdhs, Sack1c, Dhdh, Nipa2, Hoxb5, Flt3l, Thg1l, Sh3bgrl, ZNF184, S100a5, Evi2b, Hcfc1r1, Gcc2, CXORF56,
Gsdma, Dhx40, Phlda2, Stx2, Adamts8, Prx, Leo1, Cntd1, Vcpip1, Mlec, Csnk2b, Ap4b1, Slc3a1, Prkci, Lsm4, Zcchc4, Fbxl9, Dse, Foxo1, Snupn, Calu, Pde10a, Dcun1d3, Kcnv1, Prrg2,
Rbp7, Etfdh, Stxbp2, Sptlc1, Acot8, Bcl2l13, Evc2, Myo5c, B4galt2, Abca6, Pop5, Zdhhc4, C11ORF85, Klk4, Acap1, C9ORF16, Urb1, Scmh1, Gabrp, Gdnf, Rnf139, Pipox, C17ORF58, Sil1, Zbtb38,
Insm1, Rab2b, Rnf5, Cep350, Dbf4, Slc45a2, Gtf2f2, Tmco5a, Afm, Ccs, Uck2, Ocrl, Slc4a1ap, Itih4, Tbx15, Guca1a, Alpl, Azin1, Ror2, Rcor1, Mcrs1, Lmcd1, Thyn1, Rufy4, Lcmt1,
CHST6, Dcbld1, Fam76b, Kcnq4, Kmt5c, Txk, Trh, Adora2b, Igsf9, Tal2, Ptpn22, Cip2a, CCL21, Htra1, Vps4a, St6galnac6, Scara5, Myo5b, Tle6, Slc16a14, Cdh26, Trib2, Fuz, F2, Myadm,
Pdilt, Trmt6, Dach1, Gtf2a1, Ftsj1, S100a14, Adrb2, Gemin8, Iapp, Ncf1, Caln1, Crem, Sgpp2, Taf1c, Eif2ak1, Cndp2, Evx2, Il17rd, Bud23, Xdh, Phpt1, P4ha2, Zfp14, Zxdc, Zdhhc16,
Bub1b, Areg, Mapkap1, Tpk1, Rnpepl1, Pcdhb1, Fhl2, Ctsz, Zc3hc1, Tusc2, Rptn, Nqo2, Otol1, Mrpl12, Tmem213, Rtl3, Adad2, Fbxo8, Anapc1, Exosc6, Supt7l, C1ra, Slc28a2, Pkp2, Angpt4,
Tnfrsf8, Creb3l3, Ecm1, Gpt, Brix1, Tmem62, Zfp672, Prph, Tnn, Jrk, Pold4, Usp13, Nbeal2, Dmrt2, Trim27, Larp7, Crybb2, Tle1, Prr16, Nat10, Hydin, Fabp4, Slc7a2, Cpap, Luc7l,
Pgm5, Parp14, Ccl2, Rps6kb1, Elovl3, Slc17a3, Rcc1l, Htr7, Ncstn, Map3k13, Camsap1, Crispld2, Sp8, Ppp1r3g, Oaz2, Ppil3, Rundc1, Parp12, Cytl1, Gba2, C8ORF33, Hira, Pdcd5, Stk38l, Col14a1,
Gna15, Thrsp, C8ORF4, Ccl20, Zfr, Slc27a5, Deaf1, Nlrp10, Coq10b, Phf5a, Hddc2, UGT2B10, Krt23, Cpxcr1, Rasgef1c, Mrps18b, Snrpb2, Procr, Mei1, Fbxo30, Cd3e, Smc6, Ptprt, Pak6, Pfkfb4,
C1ORF146, Pou1f1, Rrp36, Yju2b, Aplf, Ggt6, Il18bp, Slamf7, Dvl2, Fpr2, Inpp5d, Smyd1, Acsm3, Tmem139, Cldn16, Ddx21, Slc12a8, Cdc6, Timd4, Glis1, Antxrl, Mcee, Akap3, Niban1, Hs3st3a1,
Cd302, Ugt1a1, Zfp148, Rab7b, Egln2, C2ORF47, Gypc, Brms1, Nmrk1, Tdg, Tead4, Arhgef18, Pdia5, Nxnl2, Angptl2, Stat5b, Proz, Marco, Sytl5, Thap7, C5ORF22, Zfat, Thop1, Nipsnap3a, Nuak1
